Organism: Homo sapiens
Source: Harmonizome dataset DISEASES Experimental Gene-Disease Association Evidence Scores
Set type: disease
Association: gene-disease associations by integrating evidence from experimental studies
Measurement: genetic association by data aggregation from genome-wide association and other genetic association studies

Genes (51):
- IRF4 (interferon regulatory factor 4)
- IKZF1 (IKAROS family zinc finger 1)
- BAK1 (BCL2 antagonist/killer 1)
- ARID5B (AT-rich interaction domain 5B)
- RPLP1 (ribosomal protein lateral stalk subunit P1)
- ACOXL (acyl-CoA oxidase like)
- FARP2 (FERM, ARH/RhoGEF and pleckstrin domain protein 2)
- IRF8 (interferon regulatory factor 8)
- PRKD2 (protein kinase D2)
- HLA-DRB1 (major histocompatibility complex, class II, DR beta 1)
- PYGL (glycogen phosphorylase L)
- TP63 (tumor protein p63)
- OR8U3 (olfactory receptor family 8 subfamily U member 3)
- MAP1LC3B2 (microtubule associated protein 1 light chain 3 beta 2)
- HLA-DQA1 (major histocompatibility complex, class II, DQ alpha 1)
- MTAP (methylthioadenosine phosphorylase)
- CDKN2A (cyclin dependent kinase inhibitor 2A)
- DKK1 (dickkopf Wnt signaling pathway inhibitor 1)
- MYRIP (myosin VIIA and Rab interacting protein)
- SP140 (SP140 nuclear body protein)
- ZNF221 (zinc finger protein 221)
- CEBPE (CCAAT enhancer binding protein epsilon)
- FKRP (fukutin related protein)
- CYLC2 (cylicin 2)
- PPP2R5E (protein phosphatase 2 regulatory subunit B'epsilon)
- PTPRJ (protein tyrosine phosphatase receptor type J)
- DDC (dopa decarboxylase)
- SLCO3A1 (solute carrier organic anion transporter family member 3A1)
- SKA1 (spindle and kinetochore associated complex subunit 1)
- INTS10 (integrator complex subunit 10)
- TBXAS1 (thromboxane A synthase 1)
- RYR2 (ryanodine receptor 2)
- KCNE4 (potassium voltage-gated channel subfamily E regulatory subunit 4)
- PPP4R4 (protein phosphatase 4 regulatory subunit 4)
- MMADHC (metabolism of cobalamin associated D)
- CPEB1 (cytoplasmic polyadenylation element binding protein 1)
- PPARGC1A (PPARG coactivator 1 alpha)
- ST6GALNAC3 (ST6 N-acetylgalactosaminide alpha-2,6-sialyltransferase 3)
- MAGI2 (membrane associated guanylate kinase, WW and PDZ domain containing 2)
- PDE4B (phosphodiesterase 4B)
- CENPF (centromere protein F)
- RIT2 (Ras like without CAAX 2)
- BRMS1L (BRMS1 like transcriptional repressor)
- KCNMB2 (potassium calcium-activated channel subfamily M regulatory beta subunit 2)
- GCSAML (germinal center associated signaling and motility like)
- CFHR2 (complement factor H related 2)
- TIGAR (TP53 induced glycolysis regulatory phosphatase)
- NPFFR1 (neuropeptide FF receptor 1)
- DISC1 (DISC1 scaffold protein)
- PARD3 (par-3 family cell polarity regulator)
- METTL4 (methyltransferase 4, N6-adenosine)

Gene list: lymphoblastic leukemia
A leukemia that has_material_basis_in lymphoblasts (immature white blood cells). (Human Disease Ontology, DOID_1037)
